Relations of Homo sapiens TBKBP1 in curated interaction databases, through Pathway Commons

TBKBP1 interacts with ACAD11 (IntAct/BioGRID) [PMID 21903422]; ACBD5 (BioGRID) [PMID 34079125]; AGO2 (IntAct/BioGRID) [PMID 21903422]; ANGPT4 (BioGRID) [PMID 33961781]; ANKFY1 (BioGRID) [PMID 34079125]; ANKRD28 (IntAct/BioGRID) [PMID 24255178]; APBA3 (IntAct/BioGRID) [PMID 21903422]; ATG16L1 (BioGRID) [PMID 37689310]; AZI2 (BioGRID) [PMID 17568778]; BICD1 (BioGRID) [PMID 28718761]; BORCS6 (BioGRID) [PMID 34079125]; C9orf72 (BioGRID) [PMID 27103069]; CALCOCO2 (IntAct/BioGRID) [PMID 19820708, 21903422, 28514442, 29146913, 30853402, 33961781]; CDC37 (HPRD) [PMID 14743216]; CEP135 (BioGRID) [PMID 34079125]; CEP250 (BioGRID) [PMID 23443559]; CFAP184 (BioGRID) [PMID 33961781]; CNOT6L (BioGRID) [PMID 29395067]; COP1 (BioGRID) [PMID 37689310]; CSNK2A2 (BioGRID) [PMID 35271311]; CUL3 (BioGRID) [PMID 35563538]; DCAF4 (BioGRID) [PMID 37689310]; DCTN2 (BioGRID) [PMID 34079125]; DPPA3 (BioGRID) [PMID 33961781]; EGFR (BioGRID) [PMID 36736316].
TBKBP1 interacts with EGLN3 (IntAct/BioGRID) [PMID 26972000]; FMR1 (IntAct/BioGRID) [PMID 21903422]; FXR2 (IntAct/BioGRID) [PMID 21903422]; GARRE1 (BioGRID) [PMID 29395067]; HNRNPL (BioGRID) [PMID 28611215]; HOOK3 (BioGRID) [PMID 28718761]; HSP90AA1 (HPRD) [PMID 14743216]; HSP90AB1 (HPRD) [PMID 14743216]; IKBKE (IntAct/BioGRID) [PMID 17568778, 21903422, 21931555, 36736316]; KIF20A (BioGRID) [PMID 31586073]; KRT19 (BioGRID) [PMID 34079125]; KRT8 (BioGRID) [PMID 34079125]; LAMTOR1 (BioGRID) [PMID 34079125]; LATS2 (BioGRID) [PMID 24255178]; LZTS2 (BioGRID) [PMID 29395067]; MARF1 (BioGRID) [PMID 29395067]; MCM2 (BioGRID) [PMID 25963833]; MEX3B (BioGRID) [PMID 29395067]; MIF (BioGRID) [PMID 35271311]; NIN (BioGRID) [PMID 28718761]; NPC2 (HPRD) [PMID 14743216]; OBI1 (BioGRID) [PMID 29395067]; OBSL1 (IntAct/BioGRID) [PMID 21903422]; PARD3 (BioGRID) [PMID 34079125]; PATL1 (BioGRID) [PMID 29395067].
TBKBP1 interacts with PICK1 (BioGRID) [PMID 33961781]; PIP (BioGRID) [PMID 33961781]; PKHD1 (BioGRID) [PMID 34079125]; POLR1D (BioGRID) [PMID 35271311]; PRPH (BioGRID) [PMID 34079125]; PXN (BioGRID) [PMID 34079125]; RB1CC1 (IntAct/BioGRID) [PMID 21903422, 30853402, 34226595]; RBM14 (BioGRID) [PMID 35271311]; RNF214 (BioGRID) [PMID 29395067]; SAMD4B (BioGRID) [PMID 29395067]; SEPTIN10 (BioGRID) [PMID 34079125]; SYNE3 (BioGRID) [PMID 34079125]; TANK (HPRD) [PMID 14743216]; TBK1 (IntAct/DIP/BioGRID/HPRD) [PMID 14743216, 17568778, 21903422, 21931555, 23286385, 27035970 and 4 more]; TNF (BioGRID) [PMID 30420664]; TNRC6A (BioGRID) [PMID 29395067]; TNRC6B (BioGRID) [PMID 29395067]; TNRC6C (BioGRID) [PMID 29395067]; TOP3B (BioGRID) [PMID 35748872]; TRAF2 (HPRD) [PMID 14743216]; UNK (BioGRID) [PMID 29395067]; VPS33A (BioGRID) [PMID 29778605]; WHRN (IntAct/BioGRID) [PMID 27173435]; ZFP36 (BioGRID) [PMID 29395067].
TBKBP1 is in a complex with AZI2 (CORUM) [PMID 14743216]; CDC37 (CORUM) [PMID 14743216]; HSP90AA1 (CORUM) [PMID 14743216]; HSP90AB1 (CORUM) [PMID 14743216]; IKBKE (IntAct) [PMID 14681455, 17142768, 21931631, 23395801]; TANK (CORUM) [PMID 14743216]; TBK1 (IntAct/CORUM) [PMID 14681455, 14743216, 17142768, 21931631, 23395801]; TRAF2 (CORUM) [PMID 14743216].